Organism: Rattus norvegicus
Source: miEAA, GO Annotations indirect mature

microRNAs (2):
- rno-miR-21-5p
- rno-miR-222-3p

microRNA set: negative regulation of membrane protein ectodomain proteolysis (GO:0051045)
